Transcription factor: VDR (vitamin D receptor)
Species: Homo sapiens
Database: ChEA3 tissue library, hematopoietic
Content: genes co-expressed with the factor in samples of this tissue

Co-expressed genes (300):
RP11-131K17.1, SPEF1, USP9YP20, MAT1A, RP11-781M16.1, RP11-96J19.1, KRT18P65, SSR1P2, MTCO1P3, C6orf120, OR4K12P, SPRED2, TBCE, RP11-178L8.4, SEPTIN10P1, HNRNPA1P18, EDC3, CHCHD3P3, AC079776.4, RP11-404E12.1, SLC66A1, SPRR1A, TYW2, NF1P9, RPL13AP17,
GS1-111G14.1, TMEM51, OR5AP1P, RP11-458I7.1, ACTG1P16, RP3-477M7.6, KLK10, SLC9A1, GCSHP4, RPSAP73, RP11-263C16.2, RP5-1051D14.2, RP5-1004I9.2, RP11-536C10.5, TUBB3P2, RP11-157L3.3, AP002530.2, RP11-132E11.3, RP11-59E19.3, OR5D14, RP3-455E7.1, CFAP144P2, OR7A1P, VN1R51P, BTF3P2,
VKORC1, RP11-216N21.1, FMO5, KRT27, RP11-102M11.1, LHPP, RP1-102E24.1, SPACA7, HNRNPA3P14, ZYG11AP1, RPL23AP90, MTCO3P27, TMEM201, FOXB2, IFTAP, CNNM3, RANP7, SLC15A3, CBLN2, NRM, RP11-420J11.1, CTB-63M22.1, RP11-1082I11.2, RP11-333A23.2, RNF19BPY,
C1orf216, DPRXP3, MCCC2, CTD-2054H24.1, POLR2MP1, CNN2P3, ST3GAL6, RP11-6J24.3, GPN3, ARFRP1, IER3, CEBPD, AFMID, BHMT, RPL36AP21, C3, FUT9, RP11-73M18.11, POU5F1P3, HDAC3, COQ2, IREB2, NPM1P4, CH25H, IFI27L2,
SACK1G, MAPK4, EPYC, GNB2, MICA, LMO1, GPT2, MGME1, TCAF2, C18orf32, RP11-490P13.2, MTND1P36, NLRP3, TDGP1, INSYN2A, RRP1, RP11-34P13.15, RP1-99E18.2, CHAF1A, RP11-848G14.2, CPM, CTD-2192J16.22, CSF2RA, CTC-479C5.12, CCDC78,
THAP3, PRRG3, CSPG4P3Y, F8A3, RP11-229P13.2, CSPG4P4Y, SCAND2P, UPP1, RP11-267M23.6, MRPL58, ZNF398, RPL21P107, PTGES, AKR7L, NRN1L, MTCYBP8, CABYR, RP11-812E19.13, RPS8P10, FUOM, SLC36A2, PLB1, KRT9, C5AR1, NFKB2,
NIPSNAP1, LRRC25, RP5-947P14.2, APCDD1, HMGN1P38, AL928654.7, RFTN2, PSPN, NFKBIB, GOLGA2P3Y, ZNF774, CDC6, RP11-1264N5.1, RPL5P8, FAM204CP, MAFB, EEF1B2P4, MAGEB10, SEC14L6, TAS2R30, RP11-270C12.3, RP5-1108M17.5, CFAP251, RPS2P55, RP11-437B10.1,
ZPR1, KCNJ2, RP11-1305N21.3, RP13-644M16.1, ZNF707, MTCP1, ARMH4, SLC43A2, CFAP74, RP11-983G14.3, LILRA6, CLDN1, KIAA2013, CHRNB1, TMPRSS3, IQCJ, RP1L1, SINHCAFP3, RP11-190G13.4, SH2B2, LILRA5, RP11-401E9.3, SLC35F1, RP11-321E2.7, ANKS4B,
CBFA2T2, IL40, FCGR1A, FLACC1, LRTM2, NUDT8, RP11-67P15.1, DNAH2, DNAAF1, FAM133B, UNC93B1, RPS26P30, RP11-805L22.2, FIGLA, DCANP1, BRI3, SAMHD1, HOOK3, RP5-1189B24.1, DNAI3, RP11-410C4.1, LGALS2, CREBL2, RP4-604A21.1, LCMT2,
TMEM134, S100A11, CEBPB, DZANK1, MCFD2, CXCL9, SLC11A1, RP11-1099M24.7, MAGEB4, TSLIG3B, ZMYND15, RP11-323A7.1, RPL36A-HNRNPH2, CXCL16, FAM20A, RP11-624L12.1, SECTM1, RP11-10I6.2, RECQL4, TNFRSF1B, CD1B, SYNGR2, EXOC3L2, PUM1, PSMD7P1,
ATG4C, C1orf94, RP11-362F19.2, SEPTIN10, CRYGD, LINC03052, RP11-432M8.6, RP11-293B7.1, SLC22A31, MTATP6P27, RP11-736G13.2, CDKN1A, HRH2, RPS14P8, SLC25A15P2, STH, CNTNAP3, RAB40A, HLA-DQB2, ANKRD22, POLN, RNASEK, LIPH, AKR1C4, RP11-83M16.1,
RP11-497H16.7, AC090498.1, RP11-89K11.1, SDHDP2, ALKAL1, RP11-359H3.1, FHOD3, CH17-8C20.5, LILRB1, ELOCP23, CTC-499B15.1, KRT18P46, DTX2, HLA-L, DECR1, TAS2R1, ZNF593, RBM47, AC007238.1, IL13RA1, MYOF, CTRB1, ZBTB7A, C10orf67, LRR1
